# TG(24:1(15Z)/20:3(5Z,8Z,11Z)/20:4(5Z,8Z,11Z,14Z))

Organism: Homo sapiens
Source: Harmonizome dataset HMDB Metabolites of Enzymes
Set type: metabolite
Association: protein-metabolite associations by manual literature curation
Measurement: association by literature curation

Genes (34):
APOA1, APOA4, APOA5, APOB, APOC3, APOE, CD36, CEL, CES1, CETP, CPT1A, CPT1B, CPT2, DGAT1, DGAT2, LIPA, LIPC, LIPE, LIPF, LIPG, LPL, MGLL, MOGAT1, MOGAT2, MOGAT3,
MTTP, P4HB, PLB1, PNLIP, PNLIPRP1, PNLIPRP2, PNPLA3, PNPLA4, SLC27A1

Link: http://www.hmdb.ca/metabolites/HMDB52114
